# Dental White Spot

Organism: Homo sapiens
Source: DisGeNET, all sources
Class: Disease or Syndrome

Score below 0.1, mostly text-mined (22):
ERVK-6, CPP, ERVK-32, TSPO, CHRM3, IL6, IL17A, MYO10, NDUFAB1, PRKN, RPE65, TNF, TP53, DDX41, CMPK1, CPAT1, MUL1, CMPK2, CBLL2, MIR100, MIR10A, MIR217

UMLS: C0043154
